iModulon: MprA iModulon
Species: Mycobacterium tuberculosis H37Rv
Database: iModulonDB, dataset modulome
Regulator: mprA
Function: Transcription factor that regulates multiple stress responsive genes
Category: Virulence/Persistence
Overlap with the known regulon: precision 2%, recall 100%
Method: independent component analysis of an RNA expression compendium
Expression variance explained: 0.68%

Member genes:
- esxJ (Rv1038c): ESAT-6 like protein EsxJ [Function unknown]
- PE13 (Rv1195): PE family protein PE13 [Lipid transport and metabolism]
- PPE18 (Rv1196): PPE family protein PPE18 [Cell motility]
- esxK (Rv1197): ESAT-6 like protein EsxK [Function unknown]
- esxL (Rv1198): ESAT-6 like protein EsxL [Function unknown]
- esxP (Rv2347c): ESAT-6 like protein EsxP [Function unknown]
- esxW (Rv3620c): ESAT-6 like protein EsxW [Function unknown]
